REST_PFSK-1_hg19_1
Homo sapiens, Harmonizome dataset ENCODE Transcription Factor Binding Site Profiles

Set type: transcription factor binding site profile
Association: gene-transcription factor binding site profile associations by binding of transcription factor near transcription start site of gene in cell line
Measurement: transcription factor DNA-binding by ChIP-seq

Genes (660):
AAMDC, ABCB6, ABCC8, ABHD2, ABLIM2, ACD, ACSL6, ACTL6B, ADAMTS1, ADCYAP1, ADO, AGO1, AGPAT5, AKAIN1, ALDH7A1, ALK, ALPL, AMER3, ANK1, ANKHD1, ANKHD1-EIF4EBP3, ANKRD13B, ANKRD29, ANKRD34C, ANKRD37,
ANP32E, ANXA5, AP3B2, APBB1, ARMC5, ART4, ASB13, ASCL4, ASPHD1, ATF6, ATP6V0A1, ATP6V1B2, ATXN1, B4GALNT4, B9D1, BAG3, BARHL1, BATF2, BBC3, BDNF, BEX1, BICDL1, BPIFA4P, BRINP1, BRSK2,
BSN, BSN-DT, BSX, BTG1, C19orf73, C2CD3, C8orf82, CA10, CABP1, CACNA1B, CACNG2, CACNG3, CADPS, CALB1, CAMK2N2, CAMKV, CARMIL3, CARTPT, CASD1, CASKIN2, CATIP, CBLB, CCND2, CDC42EP2, CDH2,
CDK5R1, CDKN2B, CELF3, CELF4, CELF6, CELSR3, CEMIP, CENPB, CEP15, CES3, CHAT, CHCHD4, CHGA, CHGB, CHKA, CHPF, CHRNB2, CHSY1, CKMT1A, CKMT1B, CLEC10A, CLIC4, CLVS1, CMAS, CNGA3,
CNRIP1, CNTN2, CNTNAP2, CNTNAP5, COL1A2, COL5A3, COLEC11, COQ5, CPLX1, CPLX2, CPLX3, CPNE4, CPNE9, CREG2, CRH, CRIP2, CRMP1, CRTC1, CRYBA2, CTNNA2, CTXN2, CYB5R4, CYP26A1, CYP2B6, CYP4F29P,
CYP4F30P, CYP4F35P, DAPK3, DBX1, DDI1, DDIT4, DDX1, DDX25, DDX39B, DENND1A, DIABLO, DIRAS1, DISP2, DISP3, DKK3, DNER, DNMT3A, DPH2, DPP10, DPP3, DPYSL2, DPYSL4, DRD2, DRD3, DUT,
DYNLL2, ECSIT, EFCAB7, EFNB1, ELAVL3, ELOVL2, EML2, ENOX1, EPC2, EPHA10, ERH, ERVK13-1, EXOSC3, FAM226A, FAM226B, FAM24A, FAM53C, FAM78B, FBLL1, FBXL15, FBXL16, FCRLB, FERD3L, FGD2, FGF12,
FGF18, FGF7P3, FGF7P6, FMN2, FOS, FOXN4, FSAF1, FSTL4, FSTL5, GABARAPL2, GABBR2, GABRA1, GABRB3, GABRD, GABRG2, GALNT13, GALNT9, GAPVD1, GDAP1, GDAP1L1, GEMIN8P4, GHSR, GJA10, GJD2, GLRA1,
GLRA2, GLRA3, GNAO1-AS1, GNG4, GNPAT, GOLGA7B, GOT1, GPR158, GPR26, GPR35, GPR6, GPR78, GPRC5A, GPRIN1, GPS2, GRIA2, GRID1, GRIN1, GRIN2A, GRIN3A, GRM1, GRM2, GRM4, GRM5, GRSF1,
GSX1, GUCY1A2, H1-4, H2AC18, H2AC19, H2AC6, H2BC20P, H2BC4, H2BC5, H3C14, H3C15, H4C11, H4C12, H4C14, H4C15, H4C5, H4C8, HAUS7, HBA2, HCN1, HCN2, HCN3, HDAC3, HES1, HES3,
HHATL, HMGN2, HNRNPD, HPCA, HRH3, HS3ST2, HSPA1L, HTR1A, HTR5A, IL10RB, IL17F, IL9, INA, INSM2, IPO13, IQSEC3, ITGB3BP, JAK1, JUNB, KAT6A, KCNB1, KCNC1, KCNC2, KCNH4, KCNH6,
KCNH8, KCNK12, KCNK3, KCNMA1, KCNS2, KHDRBS3, KIAA0319L, KLHL35, KLHL7, KMT2A, KRT10, KRT33A, KRT86, L1CAM, LAMTOR5, LAYN, LGR5, LHFPL4, LHFPL5, LHX1, LHX3, LIMD2, LIN28A, LINC00304, LINC00485,
LIPA, LIPG, LOC100129046, LOC100132352, LOC200726, LOC646471, LOC729911, LOX, LRIT2, LRP11, LRP3, LRP6, LRRC24, LRRK1, MADD, MALAT1, MANEAL, MAPK11, MAPK7, MAPK8IP1, MAPK8IP2, MARCHF11, MARCHF4, MATCAP1, MCEE,
MEF2D, MEFV, MGAT5B, MID1, MINDY1, MIR1224, MIR124-2, MIR124-3, MIR1253, MIR1257, MIR1282, MIR132, MIR133B, MIR184, MIR212, MIR3648-1, MIR3649, MIR3687-1, MIR4461, MIR4462, MIR4485, MIR4523, MIR4803, MIR7-3, MIR7-3HG,
MMP24, MPHOSPH10, MT1DP, MTCL3, MTFR1L, MTIF2, MTRNR2L2, MTRNR2L8, MYCN, MYCNOS, MYLIP, MYO1A, MYRIP, NABP2, NALF2, NAT8B, NBAS, NCDN, NDUFA5, NEFH, NEFM, NELFA, NELFB, NENF, NEUROD4,
NFE2L2, NIM1K, NLRP6, NMBR, NMNAT2, NMS, NOCT, NPAS4, NPC1, NPDC1, NPPA, NPPB, NR6A1, NRSN1, NRXN1, NSG2, NT5C2, NTPCR, NTSR2, NUDT3, NXPH1, NYAP2, OAS3, OGDHL, OLFM3,
ONECUT2, OOEP, OPRM1, OR10A4, OR1E1, OR1E2, OR1I1, OR2Z1, OSER1, OSTM1, OTOP3, PANX3, PAQR4, PARD6A, PAXBP1-AS1, PCDH12, PCDH8, PCDHA13, PCDHA2, PCDHA5, PCLO, PCSK1, PCSK2, PDE2A, PDE6D,
PDZD2, PDZD8, PEAK3, PENK, PEX5L, PHF14, PHYHIPL, PI15, PIGH, PLA2G4C, PLBD2, PLD2, PLEKHF1, PLEKHH3, PNMA2, PODXL2, POT1, POU3F1, POU4F2, POU4F3, PPFIA3, PPM1E, PPM1L, PPME1, PRG3,
PRLHR, PRMT8, PRSS45P, PRUNE1, PRUNE2, PSD, PSMB7, PTPRN, PTPRN2, PTPRO, PTPRR, PTPRT, PUS3, QSER1, QSOX2, QTRT1, RAB11FIP4, RAB28, RAB37, RAB39A, RAB3C, RAB41, RABEP1, RABGAP1, RACK1,
RAI14, RASSF5, RBM45, RELL2, RESP18, REST, RFK, RFX4, RGL4, RGS17, RGS7, RIC3, RIMKLA, RIMS1, RIMS2, RNF13, RNF19B, RNF213, RNF222, ROBO3, RPH3A, RPL10A, RPL23, RPL31, RPL4,
RPL5, RPLP1, RPS6, RSF1, RTN2, RUNDC3A, RXFP3, SARM1, SCAMP5, SCAP, SCARNA2, SCD, SCG2, SCG3, SCGN, SCHIP1, SCN1A, SCN2A, SCN3B, SCRT1, SCRT2, SDSL, SEC11C, SEC14L5, SEPHS1,
SERPINC1, SEZ6, SEZ6L, SEZ6L2, SF1, SGMS1, SKOR1, SLC17A6, SLC1A5, SLC25A13, SLC26A4, SLC35F1, SLC35F4, SLC35G2, SLC36A4, SLC38A6, SLC39A3, SLC39A9, SLC6A5, SLC7A14, SLC8A2, SLCO1C1, SLITRK1, SMPD3, SNAP25,
SNHG6, SNHG7, SNORA17A, SNORA17B, SNORA21, SNORD12B, SNORD12C, SNORD16, SNORD18A, SNORD88A, SNORD88B, SNORD95, SNORD96A, SNTG1, SNX1, SP6, SPAG9, SPIRE2, SPRED2, SRRM3, SRRM4, SST, ST8SIA3, STAT4, STAT5B,
STMN2, STMN3, STXBP5L, SUB1, SUV39H2, SVOP, SYN1, SYNDIG1L, SYNJ1, SYP, SYT14, SYT4, SYT5, SYT6, TAGLN, TAOK1, TAOK3, TBC1D30, TEDC2, TEX19, TFRC, TIGD3, TKT, TMED2, TMEM121B,
TMEM131L, TMEM145, TMEM151B, TMEM179, TMEM181, TMEM196, TMEM198, TMEM229A, TMEM242, TMEM43, TNFSF15, TNR, TNS2, TOB2, TPH2, TPM4, TRIM67, TRIM9, TRIQK, TRMT5, TRMT61A, TRPC7, TSEN54, TTC9B, TTLL11,
TUBB2A, TUBGCP4, TUT1, UCN, UNC13A, UNC80, VDR, VGF, VIP, VSIG10L, VSTM2A, VSTM2L, VSX1, VTRNA1-1, VTRNA1-3, VWC2L, WDR74, XKR4, XKR7, YIF1A, ZBTB10, ZFAS1, ZG16B, ZNF326, ZNF579,
ZNF655, ZNF688, ZNF768, ZNF79, ZNFX1, ZSCAN29, ZSCAN4, ZSWIM5, ZSWIM8, ZWILCH
